KOMP2 Mouse Phenotypes 2022
Organism: Mus musculus
Source: Enrichr
Each entry lists genes associated with a phenotype.

Absent Teeth (MP:0030610): Lrrk1, Amelx, Slc6a3, Npepps, Evc2
Abnormal Lumbar Vertebrae Morphology (MP:0003049): Tfap4, Pcgf2, R3hdm1, Rbm22, Slc6a5
Increased Ly6C-positive Mature NK Cell Number (MP:0013676): Tmprss6, Cluh, Spink6, Pdgfc, Asb2
Decreased Ly6C-positive Immature NK Cell Number (MP:0013669): Cog6, Arhgef1, Spink6, Ube3c, Bach2, Pepd, Asb2
Abnormal Ileum Morphology (MP:0002581): Cadps2, Trim71, Alkbh1, Dnal1, Fpr3, Psmb11
Abnormal Motor Capabilities/Coordination/Movement (MP:0002066): Kcne1, Med25, Nab2, Gemin4, Atad2b, Dnase1l2
Decreased Urine Creatinine Level (MP:0011471): Myh1, Sprr1b, Hsd17b11, Mettl16, Slc5a5
Increased Fluid Intake (MP:0011941): Slc24a3, Elapor1, Dbnl, Mapt, Ube2j1, Bscl2
Decreased Pulmonary Respiratory Rate (MP:0005574): Pnck, Fgf8, Nrxn1, Arap1, Kcnj3
Abnormal Esophagus Morphology (MP:0000467): Mgat4d, Mmp15, Mogs, Snrnp27, Itch
Abnormal Pupil Morphology (MP:0001317): Spns2, Nr1d2, Rpe65, Sfrp1, Kat14
